PMC3069839 F5
Homo sapiens, Enrichr library PFOCR Pathways 2023

Study: PMC3069839
Set type: genes read from a pathway figure of a published paper
Resource: https://pfocr.wikipathways.org/

Genes (9):
TRP73, TP73, JUN, ATM, BRCA1, MDM2, CHEK2, IK, TP53
